Organism: Mus musculus
Source: Gene Ontology annotations
Aspect: molecular function
Evidence codes: IBA biological aspect of ancestor; IDA direct assay; IEA electronic annotation; ISO sequence orthology; ISS sequence or structural similarity; TAS traceable author statement

Genes annotated directly (3):
- Epo: enables, TAS PMID:20299672; IEA; ISS; IBA; 1 more
- Lyn (Lyn proto-oncogene, Src family tyrosine kinase): enables, TAS PMID:10713104
- Rnf41 (ring finger protein 41): enables, IDA PMID:18495327

GO term: erythropoietin receptor binding
Binding to an erythropoietin receptor.
Identifier: GO:0005128
Parent terms: is a cytokine receptor binding
